# animal organ development

Organism: Rattus norvegicus
Source: Gene Ontology annotations
Aspect: biological process
Further genes annotated only to more specific terms: 3351
Evidence codes: IBA biological aspect of ancestor; IEA electronic annotation; ISO sequence orthology; ISS sequence or structural similarity

Development of a tissue or tissues that work together to perform a specific function or functions. Development pertains to the process whose specific outcome is the progression of a structure over time, from its formation to the mature structure. Organs are commonly observed as visibly distinct structures, but may also exist as loosely associated clusters of cells that work together to perform a specific function or functions.

Genes annotated directly (1):
- Tbx5 (T-box transcription factor 5): involved in, ISS

Genes annotated directly: involved in, IBA (10):
Fmr1, Fxr1, Fxr2, Gh1, Nrg2, Nrg3, Sobp, Tlx1, Tlx2, Tlx3

Genes annotated directly: involved in, IEA (96):
Adgrv1 Ascl3 Casp12 Irx3 Irx6 Nkx2-1 Gdf3 Ephb3 Irx4 Wnt10a Ascl5 Ctns St14 Notch2 Rbpj Scn5a Ephb2 Egf Nkx2-4 Pgf Wnt2 Pax2 Alx4 Casp4 Hnf1b
Insr Asz1 Erbb3 Epha4 Cacna1c Gata2 Epha6 Erbb2 Ntrk3 Fgfr1 Notch1 Casp14 Pax4 Bmp5 Casp1 Casp3 Nek8 Eif2b4 Ube3a Lrrk2 Loxl3 Wdr11 Jag2 Hes5 Irx5
Epha7 Casp6 Wnt7b Slc2a10 Wnt2b Ift54 Tbc1d23 Ephb1 Wnt3a Casp7 Casp2 Aplp1 Tgm1 Foxe3 Mkx Gata6 Foxp2 Insm1 Foxe1 Epha2 Ereg Dll4 Ahr Ptprv Sim2
Kitlg Wnt3 Gsc Enpp1 Irx1 Gata1 Gata3 Inhba Eif2b2 Wnt10b Nup133 Cer1 Ascl4 Dlg5 Casp9 Wnt7a Tgfbr3 Foxp1 Sim1 Irx2 Ephb4

Genes annotated directly: acts upstream of or within, ISO (7):
Barx1, Ctnnb1, Hlx, Invs, Nkx3-2, Nppc, Zeb1

Identifier: GO:0048513
Synonyms: development of an organ; organogenesis
Parent terms: is a animal gross anatomical part developmental process
Child terms with annotated genes: kidney development (383); placenta development (221); brain development (892); sensory organ development (730); heart development (705); muscle organ development (298); gonad development (344); animal organ morphogenesis (1098); respiratory tube development (278); lung development (275); pancreas development (100); animal organ regeneration (169); biomineral tissue development (99); skin development (287); maintenance of animal organ identity (5); hematopoietic or lymphoid organ development (132); embryonic organ development (563); gland development (664); animal organ maturation (30); genitalia development (54); cartilage development (190); convergent extension involved in organogenesis (8); uterus development (31); urinary bladder development (4); bone development (251); trachea development (22); mesenchyme development (227); adipose tissue development (67); gallbladder development (4); carotid body glomus cell differentiation (1); ureter development (19); larynx development (3)
